Organism: Homo sapiens
Source: miEAA, GO Annotations indirect mature

microRNAs (779):
hsa-miR-6879-3p, hsa-miR-4270, hsa-miR-4707-3p, hsa-miR-550a-5p, hsa-miR-1205, hsa-miR-6801-3p, hsa-miR-510-5p, hsa-miR-4284, hsa-miR-136-5p, hsa-miR-7154-5p, hsa-miR-3689b-3p, hsa-miR-4727-5p, hsa-miR-6830-5p, hsa-miR-34a-5p, hsa-miR-7160-5p, hsa-miR-4803, hsa-miR-20a-5p, hsa-miR-133a-3p, hsa-miR-10a-5p, hsa-miR-106a-5p, hsa-miR-885-3p, hsa-miR-6883-5p, hsa-let-7f-5p, hsa-miR-3649, hsa-miR-140-3p,
hsa-miR-935, hsa-miR-8064, hsa-miR-193b-5p, hsa-miR-1197, hsa-miR-6805-3p, hsa-miR-3928-5p, hsa-miR-4469, hsa-miR-205-5p, hsa-miR-3942-5p, hsa-miR-6732-3p, hsa-miR-125b-2-3p, hsa-miR-339-5p, hsa-miR-15b-5p, hsa-miR-1260b, hsa-miR-1183, hsa-miR-7-1-3p, hsa-miR-423-5p, hsa-miR-450b-5p, hsa-miR-374a-5p, hsa-miR-6780a-3p, hsa-miR-340-5p, hsa-miR-4751, hsa-miR-548j-3p, hsa-miR-4436b-3p, hsa-miR-4487,
hsa-miR-6765-5p, hsa-miR-449a, hsa-miR-3918, hsa-miR-6822-5p, hsa-miR-874-5p, hsa-miR-20b-5p, hsa-miR-6856-5p, hsa-miR-5006-3p, hsa-miR-519a-3p, hsa-miR-510-3p, hsa-miR-6515-3p, hsa-miR-1245a, hsa-miR-4306, hsa-miR-34c-3p, hsa-miR-181a-2-3p, hsa-miR-6849-3p, hsa-miR-548aq-3p, hsa-miR-2116-3p, hsa-miR-877-5p, hsa-miR-423-3p, hsa-miR-527, hsa-miR-1286, hsa-miR-126-3p, hsa-miR-4310, hsa-miR-503-3p,
hsa-miR-551a, hsa-miR-155-3p, hsa-miR-5591-5p, hsa-miR-93-3p, hsa-miR-4441, hsa-miR-324-5p, hsa-miR-3189-5p, hsa-miR-367-3p, hsa-miR-8063, hsa-miR-508-5p, hsa-miR-1321, hsa-miR-183-5p, hsa-miR-6746-5p, hsa-miR-6814-5p, hsa-miR-6788-5p, hsa-miR-6133, hsa-miR-548ae-3p, hsa-miR-9-5p, hsa-miR-6743-5p, hsa-miR-6735-5p, hsa-let-7a-5p, hsa-miR-1184, hsa-miR-653-5p, hsa-miR-4703-5p, hsa-miR-497-5p,
hsa-miR-4797-3p, hsa-miR-6745, hsa-let-7e-5p, hsa-miR-4295, hsa-miR-6882-5p, hsa-miR-1290, hsa-miR-187-5p, hsa-miR-3689a-3p, hsa-miR-6769b-3p, hsa-miR-3923, hsa-miR-4495, hsa-miR-1-3p, hsa-miR-4694-3p, hsa-miR-548ah-5p, hsa-miR-6864-3p, hsa-miR-3913-5p, hsa-miR-325, hsa-miR-3691-5p, hsa-miR-33a-3p, hsa-miR-6873-3p, hsa-miR-4308, hsa-miR-3689d, hsa-let-7d-5p, hsa-miR-4668-5p, hsa-miR-146b-5p,
hsa-miR-551b-3p, hsa-miR-4252, hsa-miR-580-5p, hsa-miR-561-5p, hsa-miR-194-5p, hsa-miR-4649-3p, hsa-miR-340-3p, hsa-miR-4632-5p, hsa-miR-190a-3p, hsa-miR-6847-3p, hsa-miR-8069, hsa-miR-377-5p, hsa-miR-4789-3p, hsa-miR-892c-3p, hsa-miR-4714-3p, hsa-miR-6761-5p, hsa-miR-193b-3p, hsa-miR-1973, hsa-miR-6720-5p, hsa-miR-5691, hsa-miR-218-5p, hsa-miR-4486, hsa-miR-2113, hsa-miR-6741-3p, hsa-miR-1912-3p,
hsa-miR-4691-3p, hsa-miR-6892-3p, hsa-miR-513c-5p, hsa-miR-1224-5p, hsa-miR-6817-3p, hsa-miR-640, hsa-miR-4528, hsa-miR-6832-3p, hsa-miR-30b-5p, hsa-miR-7153-5p, hsa-miR-623, hsa-miR-539-5p, hsa-miR-1301-3p, hsa-miR-34c-5p, hsa-miR-3170, hsa-miR-124-3p, hsa-miR-363-3p, hsa-miR-30b-3p, hsa-miR-548ah-3p, hsa-miR-3678-3p, hsa-miR-6807-5p, hsa-miR-4758-3p, hsa-miR-514a-3p, hsa-miR-551b-5p, hsa-miR-107,
hsa-miR-6837-5p, hsa-miR-1908-5p, hsa-miR-3169, hsa-miR-3692-3p, hsa-miR-3194-3p, hsa-miR-944, hsa-miR-3160-3p, hsa-miR-335-3p, hsa-miR-17-3p, hsa-miR-27b-3p, hsa-miR-371a-5p, hsa-miR-7151-3p, hsa-miR-6124, hsa-miR-6845-5p, hsa-miR-30c-5p, hsa-miR-4476, hsa-miR-4761-5p, hsa-miR-3167, hsa-let-7i-5p, hsa-miR-6890-3p, hsa-miR-6892-5p, hsa-miR-4739, hsa-miR-5681a, hsa-miR-6089, hsa-miR-6833-3p,
hsa-miR-8077, hsa-miR-1225-3p, hsa-miR-26b-5p, hsa-miR-372-5p, hsa-miR-30c-1-3p, hsa-miR-548e-5p, hsa-miR-936, hsa-miR-4519, hsa-miR-130b-3p, hsa-miR-5087, hsa-miR-7161-3p, hsa-miR-6751-3p, hsa-miR-4736, hsa-miR-8079, hsa-miR-3188, hsa-miR-330-3p, hsa-miR-452-5p, hsa-miR-4300, hsa-miR-6815-5p, hsa-miR-4786-3p, hsa-miR-155-5p, hsa-miR-890, hsa-miR-3122, hsa-miR-451b, hsa-miR-7855-5p,
hsa-miR-7162-3p, hsa-miR-6767-3p, hsa-miR-2052, hsa-miR-98-5p, hsa-miR-6859-5p, hsa-miR-6836-3p, hsa-miR-6799-5p, hsa-miR-4530, hsa-miR-6858-3p, hsa-miR-6758-5p, hsa-miR-19b-1-5p, hsa-miR-146a-5p, hsa-miR-660-3p, hsa-miR-873-3p, hsa-miR-1224-3p, hsa-miR-128-1-5p, hsa-let-7c-5p, hsa-miR-6857-3p, hsa-miR-4513, hsa-miR-939-3p, hsa-miR-8065, hsa-miR-4795-3p, hsa-miR-103a-3p, hsa-miR-6885-3p, hsa-miR-4722-5p,
hsa-miR-1260a, hsa-miR-4649-5p, hsa-miR-3713, hsa-miR-4267, hsa-miR-3652, hsa-miR-3165, hsa-miR-4278, hsa-miR-130a-3p, hsa-miR-6806-3p, hsa-miR-188-5p, hsa-miR-296-3p, hsa-miR-1295b-5p, hsa-miR-744-5p, hsa-miR-125a-3p, hsa-miR-6855-3p, hsa-miR-143-5p, hsa-miR-548h-3p, hsa-miR-3128, hsa-miR-18a-3p, hsa-miR-6507-3p, hsa-miR-548z, hsa-miR-4287, hsa-miR-651-3p, hsa-miR-3925-5p, hsa-miR-505-5p,
hsa-miR-5688, hsa-miR-3681-3p, hsa-miR-657, hsa-miR-7110-3p, hsa-miR-6827-3p, hsa-miR-4795-5p, hsa-miR-21-5p, hsa-miR-219a-2-3p, hsa-miR-137-3p, hsa-miR-484, hsa-miR-675-5p, hsa-miR-6855-5p, hsa-miR-4743-5p, hsa-miR-4282, hsa-miR-548am-3p, hsa-miR-4768-5p, hsa-miR-455-3p, hsa-miR-454-3p, hsa-miR-96-5p, hsa-miR-5739, hsa-miR-6854-3p, hsa-miR-4438, hsa-let-7b-5p, hsa-miR-7843-5p, hsa-miR-6789-3p,
hsa-miR-6801-5p, hsa-miR-545-3p, hsa-miR-613, hsa-miR-5589-3p, hsa-miR-142-5p, hsa-miR-148a-3p, hsa-miR-7112-5p, hsa-miR-887-5p, hsa-miR-4465, hsa-miR-6792-5p, hsa-miR-6792-3p, hsa-miR-3685, hsa-miR-6516-5p, hsa-miR-6514-3p, hsa-miR-4760-3p, hsa-miR-375-3p, hsa-miR-222-3p, hsa-miR-4769-3p, hsa-miR-5693, hsa-miR-323a-5p, hsa-miR-6832-5p, hsa-miR-449b-5p, hsa-miR-658, hsa-miR-7847-3p, hsa-miR-4520-3p,
hsa-miR-145-5p, hsa-miR-33a-5p, hsa-miR-541-3p, hsa-miR-4654, hsa-miR-7158-3p, hsa-miR-513a-5p, hsa-miR-214-5p, hsa-miR-760, hsa-miR-3152-5p, hsa-miR-1229-5p, hsa-miR-512-5p, hsa-miR-4303, hsa-miR-4257, hsa-miR-7856-5p, hsa-miR-301a-3p, hsa-miR-134-5p, hsa-miR-6876-5p, hsa-miR-6750-5p, hsa-miR-4470, hsa-miR-6749-3p, hsa-miR-3158-5p, hsa-miR-302c-5p, hsa-miR-650, hsa-miR-548aj-3p, hsa-miR-4670-3p,
hsa-miR-3714, hsa-miR-6077, hsa-miR-525-5p, hsa-miR-19a-3p, hsa-miR-564, hsa-miR-6787-3p, hsa-miR-4651, hsa-miR-6771-5p, hsa-miR-302f, hsa-miR-2114-5p, hsa-miR-6729-5p, hsa-miR-6811-3p, hsa-miR-93-5p, hsa-miR-6810-3p, hsa-miR-150-5p, hsa-miR-3125, hsa-miR-6513-5p, hsa-miR-345-5p, hsa-miR-889-3p, hsa-miR-548d-3p, hsa-miR-19b-3p, hsa-miR-548ao-3p, hsa-miR-4999-3p, hsa-miR-1303, hsa-miR-5590-3p,
hsa-miR-183-3p, hsa-miR-6499-3p, hsa-miR-329-5p, hsa-miR-129-2-3p, hsa-miR-940, hsa-miR-4328, hsa-miR-30a-5p, hsa-miR-519c-3p, hsa-miR-6783-5p, hsa-miR-1304-3p, hsa-miR-519b-3p, hsa-miR-7843-3p, hsa-miR-3679-3p, hsa-miR-548au-3p, hsa-miR-3919, hsa-miR-615-3p, hsa-miR-873-5p, hsa-miR-513b-5p, hsa-miR-4286, hsa-miR-19a-5p, hsa-miR-26a-5p, hsa-miR-4755-3p, hsa-miR-3145-3p, hsa-miR-590-3p, hsa-miR-548v,
hsa-miR-532-3p, hsa-miR-219b-3p, hsa-miR-5195-3p, hsa-miR-4457, hsa-miR-196b-5p, hsa-miR-6827-5p, hsa-miR-891a-3p, hsa-miR-6804-5p, hsa-miR-7977, hsa-miR-3612, hsa-miR-449b-3p, hsa-miR-5193, hsa-miR-504-5p, hsa-miR-1296-3p, hsa-miR-6890-5p, hsa-miR-3943, hsa-miR-4668-3p, hsa-miR-146a-3p, hsa-miR-6824-5p, hsa-miR-4753-5p, hsa-miR-371b-5p, hsa-miR-507, hsa-miR-6789-5p, hsa-miR-106b-5p, hsa-miR-335-5p,
hsa-miR-1292-3p, hsa-miR-1910-3p, hsa-miR-7112-3p, hsa-miR-5197-3p, hsa-miR-6716-5p, hsa-miR-6893-5p, hsa-miR-4735-5p, hsa-miR-670-3p, hsa-miR-149-3p, hsa-miR-6808-5p, hsa-miR-1236-3p, hsa-miR-3194-5p, hsa-miR-5010-3p, hsa-let-7c-3p, hsa-miR-181c-5p, hsa-miR-2276-5p, hsa-miR-3200-5p, hsa-miR-766-5p, hsa-miR-3121-3p, hsa-miR-92b-3p, hsa-miR-3135b, hsa-miR-1827, hsa-miR-485-5p, hsa-miR-8485, hsa-miR-764,
hsa-miR-449c-5p, hsa-miR-450a-1-3p, hsa-miR-6127, hsa-miR-514b-3p, hsa-miR-5586-3p, hsa-miR-4251, hsa-miR-486-3p, hsa-miR-181a-5p, hsa-miR-514b-5p, hsa-miR-4733-5p, hsa-miR-6838-5p, hsa-miR-608, hsa-miR-302a-3p, hsa-miR-216a-3p, hsa-miR-6134, hsa-miR-1199-5p, hsa-miR-6770-5p, hsa-miR-424-3p, hsa-miR-1233-3p, hsa-miR-4711-5p, hsa-miR-526b-3p, hsa-miR-4728-5p, hsa-miR-221-3p, hsa-miR-1238-3p, hsa-miR-374b-5p,
hsa-miR-3183, hsa-miR-3936, hsa-miR-576-5p, hsa-miR-331-3p, hsa-miR-4316, hsa-miR-6780a-5p, hsa-miR-17-5p, hsa-miR-6090, hsa-miR-4458, hsa-miR-101-3p, hsa-miR-4775, hsa-miR-548aw, hsa-miR-6130, hsa-miR-4723-3p, hsa-miR-4774-3p, hsa-miR-6504-3p, hsa-miR-16-5p, hsa-miR-122-5p, hsa-miR-4768-3p, hsa-miR-3975, hsa-miR-125b-5p, hsa-miR-6086, hsa-miR-30c-2-3p, hsa-miR-4685-5p, hsa-miR-3118,
hsa-miR-128-2-5p, hsa-miR-548m, hsa-miR-6748-3p, hsa-miR-33b-3p, hsa-miR-1910-5p, hsa-miR-642a-5p, hsa-miR-3609, hsa-miR-7852-3p, hsa-miR-4329, hsa-miR-4264, hsa-miR-3149, hsa-miR-5088-3p, hsa-miR-6791-5p, hsa-miR-367-5p, hsa-miR-6779-5p, hsa-miR-759, hsa-miR-4262, hsa-miR-4663, hsa-miR-4439, hsa-miR-363-5p, hsa-miR-30e-5p, hsa-miR-3151-5p, hsa-miR-140-5p, hsa-miR-204-5p, hsa-miR-5698,
hsa-miR-6787-5p, hsa-miR-2681-5p, hsa-miR-181d-5p, hsa-miR-6806-5p, hsa-miR-8085, hsa-miR-1267, hsa-miR-1229-3p, hsa-miR-149-5p, hsa-miR-6881-3p, hsa-miR-3934-5p, hsa-miR-6730-5p, hsa-miR-3667-5p, hsa-miR-27a-3p, hsa-miR-4796-3p, hsa-miR-6825-5p, hsa-miR-7703, hsa-miR-26b-3p, hsa-miR-320c, hsa-miR-6726-5p, hsa-miR-3929, hsa-miR-548c-3p, hsa-miR-661, hsa-miR-433-5p, hsa-miR-4688, hsa-miR-6760-5p,
hsa-miR-338-3p, hsa-miR-129-5p, hsa-miR-142-3p, hsa-miR-570-3p, hsa-miR-195-5p, hsa-miR-4452, hsa-miR-5047, hsa-miR-4258, hsa-miR-4643, hsa-miR-519d-5p, hsa-miR-181b-5p, hsa-miR-4698, hsa-miR-6502-3p, hsa-miR-4691-5p, hsa-miR-2278, hsa-miR-19b-2-5p, hsa-miR-8075, hsa-miR-296-5p, hsa-miR-4446-5p, hsa-miR-30d-5p, hsa-miR-6079, hsa-miR-4648, hsa-miR-152-3p, hsa-miR-186-5p, hsa-miR-15a-5p,
hsa-miR-6779-3p, hsa-miR-5007-3p, hsa-miR-4437, hsa-miR-6866-3p, hsa-miR-127-5p, hsa-miR-4797-5p, hsa-miR-633, hsa-miR-671-5p, hsa-miR-587, hsa-miR-5690, hsa-miR-3689c, hsa-miR-6865-5p, hsa-miR-3664-3p, hsa-miR-186-3p, hsa-miR-7-5p, hsa-miR-2467-5p, hsa-miR-520a-5p, hsa-miR-6828-5p, hsa-miR-3136-5p, hsa-miR-4422, hsa-miR-6880-5p, hsa-miR-125a-5p, hsa-miR-4483, hsa-miR-33b-5p, hsa-miR-196a-3p,
hsa-miR-663a, hsa-miR-3162-5p, hsa-miR-595, hsa-miR-4697-3p, hsa-miR-483-5p, hsa-miR-153-5p, hsa-miR-34b-5p, hsa-miR-7113-5p, hsa-miR-573, hsa-miR-1179, hsa-miR-2909, hsa-miR-499a-5p, hsa-miR-4644, hsa-miR-208b-3p, hsa-miR-1253, hsa-miR-646, hsa-miR-550a-3-5p, hsa-miR-1915-3p, hsa-miR-557, hsa-miR-410-3p, hsa-miR-591, hsa-miR-25-3p, hsa-miR-6851-5p, hsa-miR-5571-5p, hsa-miR-1283,
hsa-miR-1293, hsa-miR-126-5p, hsa-miR-7156-3p, hsa-miR-3616-5p, hsa-miR-4712-3p, hsa-miR-4292, hsa-miR-4710, hsa-miR-6733-3p, hsa-miR-548ac, hsa-miR-16-1-3p, hsa-miR-7111-3p, hsa-miR-3978, hsa-miR-920, hsa-miR-1244, hsa-miR-6849-5p, hsa-miR-4430, hsa-miR-548bb-3p, hsa-miR-876-5p, hsa-miR-548az-5p, hsa-miR-129-1-3p, hsa-miR-4703-3p, hsa-miR-6757-3p, hsa-miR-99b-3p, hsa-miR-5093, hsa-miR-221-5p,
hsa-miR-4693-3p, hsa-miR-411-5p, hsa-miR-1297, hsa-miR-299-5p, hsa-miR-22-3p, hsa-miR-4478, hsa-miR-32-3p, hsa-miR-558, hsa-miR-599, hsa-miR-141-5p, hsa-miR-877-3p, hsa-miR-5002-3p, hsa-miR-6768-3p, hsa-miR-3672, hsa-miR-4510, hsa-miR-2467-3p, hsa-miR-6878-5p, hsa-miR-3197, hsa-miR-6729-3p, hsa-miR-383-3p, hsa-miR-23b-3p, hsa-miR-211-5p, hsa-miR-4713-5p, hsa-miR-1252-3p, hsa-miR-8073,
hsa-miR-345-3p, hsa-miR-3613-3p, hsa-miR-526b-5p, hsa-miR-92a-3p, hsa-miR-6817-5p, hsa-miR-4756-5p, hsa-miR-3163, hsa-miR-148a-5p, hsa-miR-3910, hsa-miR-5699-5p, hsa-miR-665, hsa-miR-6512-3p, hsa-miR-548x-3p, hsa-miR-6513-3p, hsa-miR-6879-5p, hsa-miR-185-5p, hsa-miR-488-3p, hsa-miR-2682-5p, hsa-miR-4793-3p, hsa-miR-5697, hsa-miR-6869-5p, hsa-miR-1307-3p, hsa-miR-6511a-5p, hsa-miR-6764-5p, hsa-miR-24-3p,
hsa-miR-3691-3p, hsa-miR-5186, hsa-miR-8060, hsa-miR-520f-5p, hsa-miR-654-5p, hsa-miR-5004-5p, hsa-miR-208a-3p, hsa-miR-3680-3p, hsa-miR-6785-5p, hsa-miR-193a-3p, hsa-miR-3658, hsa-miR-7845-5p, hsa-miR-6778-5p, hsa-miR-6762-5p, hsa-miR-4281, hsa-miR-148b-3p, hsa-miR-4695-5p, hsa-miR-3662, hsa-miR-5196-3p, hsa-miR-6721-5p, hsa-miR-6509-3p, hsa-miR-7106-5p, hsa-miR-4433a-3p, hsa-miR-616-5p, hsa-miR-32-5p,
hsa-miR-3192-5p, hsa-miR-496, hsa-let-7g-5p, hsa-miR-766-3p, hsa-miR-4254, hsa-miR-25-5p, hsa-miR-1271-3p, hsa-miR-3916, hsa-miR-497-3p, hsa-miR-1273h-5p, hsa-miR-301b-3p, hsa-miR-4500, hsa-miR-4704-3p, hsa-miR-6886-3p, hsa-miR-1233-5p, hsa-miR-128-3p, hsa-miR-7-2-3p, hsa-miR-4638-5p, hsa-miR-518a-5p, hsa-miR-4676-3p, hsa-miR-1225-5p, hsa-miR-506-3p, hsa-miR-144-3p, hsa-miR-6873-5p, hsa-miR-504-3p,
hsa-miR-3124-3p, hsa-miR-6877-5p, hsa-miR-3666, hsa-miR-203b-3p, hsa-miR-6754-5p, hsa-miR-495-3p, hsa-miR-6884-5p, hsa-miR-5094, hsa-miR-519d-3p, hsa-miR-7157-5p, hsa-miR-3681-5p, hsa-miR-548t-5p, hsa-miR-6129, hsa-miR-598-3p, hsa-miR-6731-5p, hsa-miR-1227-5p, hsa-miR-198, hsa-miR-432-3p, hsa-miR-197-3p, hsa-miR-8081, hsa-miR-324-3p, hsa-miR-373-5p, hsa-miR-553, hsa-miR-4684-3p, hsa-miR-4769-5p,
hsa-miR-4755-5p, hsa-miR-4685-3p, hsa-miR-4766-5p, hsa-miR-424-5p

microRNA set: endosomal transport (GO:0016197)
